# WP_ASPIRIN_AND_MIRNAS

Organism: Homo sapiens
Source: MSigDB 2026.2.Hs, WikiPathways

Aspirin and miRNAs

Members (10):
- PTGS2 (prostaglandin-endoperoxide synthase 2)
- VEGFA (vascular endothelial growth factor A)
- MVD (mevalonate diphosphate decarboxylase)
- NOS3 (nitric oxide synthase 3)
- PDK1 (pyruvate dehydrogenase kinase 1)
- NFKB1 (nuclear factor kappa B subunit 1)
- PTGS1 (prostaglandin-endoperoxide synthase 1)
- WNT1 (Wnt family member 1)
- ABCC4 (ATP binding cassette subfamily C member 4 (PEL blood group))
- PPARA (peroxisome proliferator activated receptor alpha)

Exact source: WP4707
